Gene set: Takes paracetamol 6154 3
Species: Homo sapiens
Database: Enrichr library UK Biobank GWAS v1
Set type: genes mapped to variants associated with a trait
Resource: https://www.ukbiobank.ac.uk/tag/gwas/

Genes (38):
- ABT1 (activator of basal transcription 1)
- ARL17A (ARF like GTPase 17A)
- BTN3A2 (butyrophilin subfamily 3 member A2)
- C2 (complement C2)
- CDKAL1 (CDKAL1 threonylcarbamoyladenosine tRNA methylthiotransferase)
- CRHR1 (corticotropin releasing hormone receptor 1)
- DDR1 (discoidin domain receptor tyrosine kinase 1)
- DENND1A (DENN domain containing 1A)
- FGD5 (FYVE, RhoGEF and PH domain containing 5)
- FHL5 (four and a half LIM domains 5)
- H2BC11 (H2B clustered histone 11)
- HLA-A (major histocompatibility complex, class I, A)
- HLA-B (major histocompatibility complex, class I, B)
- HSPA1B (heat shock protein family A (Hsp70) member 1B)
- IER3 (immediate early response 3)
- KLHL29 (kelch like family member 29)
- LRRC37A2 (leucine rich repeat containing 37 member A2)
- MAPT (microtubule associated protein tau)
- MEF2D (myocyte enhancer factor 2D)
- MMD (monocyte to macrophage differentiation associated)
- NLGN1 (neuroligin 1)
- OR12D3 (olfactory receptor family 12 subfamily D member 3)
- PEX2 (peroxisomal biogenesis factor 2)
- PHACTR1 (phosphatase and actin regulator 1)
- PLEKHM1 (pleckstrin homology and RUN domain containing M1)
- RABGAP1L (RAB GTPase activating protein 1 like)
- RAI14 (retinoic acid induced 14)
- RAPGEF2 (Rap guanine nucleotide exchange factor 2)
- STAT6 (signal transducer and activator of transcription 6)
- TRIM27 (tripartite motif containing 27)
- TRIM31 (tripartite motif containing 31)
- TRPM8 (transient receptor potential cation channel subfamily M member 8)
- TSBP1 (testis expressed basic protein 1)
- TSPAN12 (tetraspanin 12)
- TSPAN2 (tetraspanin 2)
- ZNF165 (zinc finger protein 165)
- ZNF184 (zinc finger protein 184)
- ZSCAN9 (zinc finger and SCAN domain containing 9)
